Compound: diazepam
Species: Homo sapiens
Database: DSigDB
Evidence: PubChem bioassay activity

Targets (3):
- AR (androgen receptor): Potency 15.7197 uM; Ratio Potency (uM) 23.0734 uM
- ESR1 (estrogen receptor 1): ER Potency (uM) 23.7101 uM; Potency 23.7101 uM
- NR3C1 (nuclear receptor subfamily 3 group C member 1): Potency 13.4481 uM; Potency 27.954 uM
